Organism: Saccharomyces cerevisiae S288C
Source: Saccharomyces Genome Database phenotype annotations

Genes whose perturbation gives this phenotype (4):
- RUD3 (Rud3p): null, homozygous diploid, systematic mutation set PMID:24360837
- ERG1 (squalene monooxygenase): null, heterozygous diploid, systematic mutation set PMID:24360837
- PFK26 (6-phosphofructo-2-kinase): null, homozygous diploid, systematic mutation set PMID:24360837
- YGR176W: null, heterozygous diploid, systematic mutation set PMID:24360837; null, homozygous diploid, systematic mutation set PMID:24360837

Phenotype: resistance to chemicals: decreased (naftifine)
Parent terms: is a resistance to chemicals: decreased
